# positive regulation of immunoglobulin production

Organism: Gallus gallus
Source: Gene Ontology annotations
Aspect: biological process
Evidence codes: IBA biological aspect of ancestor; IEA electronic annotation

Any process that activates or increases the frequency, rate, or extent of immunoglobulin production.

Genes annotated directly (2):
- MZB1 (marginal zone B and B1 cell specific protein): involved in, IBA; IEA
- SASH3 (SAM and SH3 domain containing 3): involved in, IBA

Genes annotated directly: involved in, IEA (6):
- CLCF1 (cardiotrophin-like cytokine factor 1)
- EPHB2 (EPH receptor B2)
- GALNT2 (polypeptide N-acetylgalactosaminyltransferase 2)
- GPI (glucose-6-phosphate isomerase)
- PHB2 (prohibitin 2)
- PTPRC (protein tyrosine phosphatase, receptor type C)

Further genes annotated to more specific terms (9):
PMS2 SHLD2 PAXIP1 TP53BP1 TFRC HMCES SHLD3 MSH2 RIF1

Identifier: GO:0002639
Synonyms: up regulation of immunoglobulin production; up-regulation of immunoglobulin production; upregulation of immunoglobulin production
Parent terms: is a regulation of immunoglobulin production; is a positive regulation of production of molecular mediator of immune response
Regulates: positively regulates immunoglobulin production
Child terms with annotated genes: positive regulation of isotype switching (10)
